# ABL1

Organism: Homo sapiens
Source: Harmonizome dataset Hub Proteins Protein-Protein Interactions
Set type: hub protein
Association: protein-hub protein associations from aggregated protein-protein interaction data
Measurement: association by data aggregation

ABL proto-oncogene 1, non-receptor tyrosine kinase. This gene is a protooncogene that encodes a protein tyrosine kinase involved in a variety of cellular processes, including cell division, adhesion, differentiation, and response to stress. The activity of the protein is negatively regulated by its SH3 domain, whereby deletion of the region encoding this domain results in an oncogene. The ubiquitously expressed protein has DNA-binding activity that is regulated by CDC2-mediated phosphorylation, suggesting a cell cycle function. This gene has been found fused to a variety of translocation partner genes in various leukemias, most notably the t(9;22) translocation that results in a fusion with the 5' end of the breakpoint cluster region gene (BCR; MIM:151410). Alternative splicing of this gene results in two transcript variants, which contain alternative first exons that are spliced to the remaining common exons. [provided by RefSeq, Aug 2014] (NCBI Entrez Gene Database, 25)

Genes (346):
MAPT, EPHA3, BCAR1, DOK1, EPHA6, PAK2, CD2AP, LRP2, ABI1, CREB1, RACK1, CCNA2, DKKL1, NEDD4, EFNA5, CELSR3, RFX1, YWHAH, SHC4, DAB1, CUL7, MAPK8, MKI67, CDON, EPHB3,
APBB1, LRBA, STAT5B, RTL8C, LASP1, SCARF2, WASF1, APOL5, PPP3CA, FYB1, AIRE, SFN, MAP4K1, ABI2, WAS, NCK2, FYN, CRK, MTOR, FLNC, MICAL1, OGN, HEXA, CABLES1, TMEM74B,
PTPN1, CABLES2, TUB, KIT, ROBO1, SNX17, EPHB2, POLD1, LGALS3, SHANK3, DNASE1L2, PRICKLE3, MUC1, GPX1, RIN1, GABBR1, CDKN1B, CKAP5, PRKDC, TOPBP1, CDKL5, SF3B4, ERBB3, NCK1, INSR,
SHC3, SHC2, GNS, UHMK1, CHRD, NCF1C, NELFB, DLGAP4, EPB41L3, CTNND2, YWHAB, CTTN, PDGFRB, TTK, CLK4, PRKCD, MEPE, RB1, ARHGAP17, NCKIPSD, BAZ2A, CAST, DOK2, TP63, HCK,
DDX41, RASA1, RYBP, LYN, CDK2, MYLK, EFS, NCOA3, SLC24A1, G3BP2, TP53BP1, CEP152, EPHA8, EP300, PKP4, ORC1, DNM1, PXN, DDB1, ACTG1, MDM4, NFASC, MAP4K5, VAV1, PPIAP11,
PTPN18, TLN2, STK3, ANXA1, PCDHA7, CENPA, ENAH, TRAF6, RAD9A, RTN4, PAK1, SORBS2, SH3BP1, SUV39H2, NCSTN, GTF2IRD1, DDB2, TMPO, LCK, EPHB4, F2RL2, SLC22A3, TRIM39, PIK3R1, STK4,
PLCG1, HCN2, ERBB2, SLC9A2, SPTAN1, PSMA7, SP1, ZDHHC16, VPS13A, DENND2B, PTPN6, YWHAG, SOS2, PAG1, KIFC2, WASL, NEDD9, NFAT5, CDK5, GRB10, BMP8B, BCL2L1, XRCC6, HCN4, JAK2,
CDK1, EPS15, TRIM3, CSMD2, DLGAP2, BRPF3, APP, CTNNB1, ACTA1, LIG3, HSP90AA1, HNRNPR, MET, ITGB2, NFS1, TSKS, YAP1, DLGAP1, FAM110A, PLSCR1, RAN, SHD, SEMA7A, EPHB6, BRCA1,
RIN3, GRIN2D, NTRK1, SELENON, EPHA7, NPVF, OSBPL5, EPHA5, DNM3, JUN, BIN1, ARHGEF11, RAD51, EPHB1, ABR, GSK3B, GRB2, SH3BP2, RGS20, SYNJ2, PRKCA, DLX4, SNX12, NOTCH3, SPTA1,
NCKAP5, BCR, YWHAZ, RAD52, DUSP15, ATM, SHC1, ERBB4, MED25, FOXF2, C6, CAV1, ASB16, PAX3, INPPL1, CDV3, DNM2, GAD1, ROS1, PTPN12, PLK2, CYP4F2, ESR1, PSTPIP1, KMT2B,
MYOD1, POLR2A, ABL2, PKD1, VPREB1, SOS1, GRIP2, FLNA, TERT, ACAP1, WASF2, RIMS1, ZAP70, KHDRBS1, JAK1, MDM2, ABL1, GPR45, PRKD1, ADAM15, CCKBR, SNX8, YTHDC1, NEK8, CNTFR,
EPHA2, PTPN4, ATR, ERCC6, SORBS3, EVL, AHSG, YWHAQ, DOK3, STAT5A, PRKN, EPHA4, PDIA2, SRC, EMD, C3, CBL, TP53, NBEA, TP73, NXPH3, RAPGEF1, GSX2, CREBBP, PRX,
BTK, CASP9, MED14, GTF3A, DOCK3, P2RX7, MAVS, PDE4D, HSPA4, CNTNAP1, AKAP6, ASAP1, HOXC8, SORBS1, ACAP2, WNK2, YWHAE, SHE, LTBP2, GSTZ1, EGFR, NFKBIA, MAPKAPK2, MIA2, DDX5,
CRKL, CD19, RPP38, TULP4, E2F1, CEBPB, MAP3K8, BRCA2, TERF1, CAT, TGOLN2, TOP1, SNX3, PIK3AP1, EPHA1, CLK1, DLGAP3, SYK, PTPN11, PLSCR4, CDC27

Link: http://www.ncbi.nlm.nih.gov/gene/25
